Set: Hypoglycemia
Species: Homo sapiens
Database: Harmonizome dataset CTD Gene-Disease Associations
Link: http://ctdbase.org/detail.go?type=disease&acc=MESH:D007003
Set type: disease
Association: gene-disease associations by manual literature curation
Measurement: association by literature curation

Genes (294):
SOD2, TNF, HNF1A, INS, SERPINA1, CACNA1C, GSR, IGF2, IL1B, PPARA, IL6, CASP3, NOS2, BAX, LEP, IFNG, CAT, CYP2C9, FAS, NFKB1, IL10, CDKN1A, TP53, RELA, PCK1,
IL2, GSK3B, MAPK3, DDIT3, AGT, VEGFA, REN, CXCL8, VCAM1, ALB, MAPK1, SLC22A2, HMOX1, CCL2, KCNJ11, NOS3, AKT1, BCL2, IL1A, CYP3A4, TLR4, ATP1A1, GCG, IL4, HSPB1,
IGF1R, NR3C1, HSPA5, CASP8, CCL3, SLC2A2, NR0B2, TGFB1, HSPD1, FN1, STAT3, UCP1, ADRB1, NRAP, CYBB, GPX1, SLC22A7, POMC, JUNB, G6PD, CCND1, IRS1, ICAM1, EEF1A1, ABCB1,
CTNNB1, GJA1, CX3CL1, COL3A1, NFE2L2, PRPF19, EGFR, NUPR1, MMP13, P4HA1, CDKN1B, PLIN2, SCARB1, CASP9, SLC22A1, PTGS2, PBX2, HSP90AA1, SLC2A3, PNPLA2, USP9X, APP, ABCC4, COL5A3, LY6D,
AVP, ARPP19, SOD1, MTOR, JUN, PPP3CA, NR1I2, PRKCA, CALR, ATP2A2, PRKCE, PRKCB, SLC2A1, PARP1, UBC, CCN2, BBC3, CD151, DGAT2, CYBA, RAC1, APOA1, FABP1, APOE, MAP2K2,
GH1, PKNOX2, PLCG1, ACOX1, SDS, CEBPB, RIOK2, NPY, EDNRB, NET1, PPARGC1A, ODC1, EIF1AY, DDX27, PPARG, STAR, MAPK8, DMXL2, TNFSF10, LAMB1, COL1A1, FOS, LCN2, SLC22A5, ACTB,
UGT1A6, GPT, GSTM1, CKB, MAPK9, FOXO1, SELENOP, CTSD, FOSL1, BCL2L1, IDH3A, NOX4, HIF1A, CXCL12, ORM2, TOB1, EGR1, PRKCD, PRKAA2, MAP1LC3B, IL13, INSR, CERT1, SEPTIN2, UGT1A1,
FKBP5, ALDH1B1, CTSL, BMAL1, ADRB2, CREB1, SIRT1, SLC22A4, ABCA1, ABCC1, CUL1, ADORA1, PDK4, G6PC1, GPD2, PF4, RPS6, SLCO2B1, PYGL, REL, FGF21, SUCLA2, LPIN1, TNFAIP3, RGS2,
KIF3A, COL15A1, PIM3, TIMP3, MAOB, CAPN1, HSD11B2, CASP7, THBS1, SLC9A3, CD81, XDH, NPPA, FASLG, SLC25A33, GNAI3, CPNE8, PTPN1, KEAP1, MCL1, SREBF1, ASNS, CD93, GPAM, CCN1,
GJA4, GNB2, ADIPOQ, PECAM1, ADAMTS1, SLC2A4, GMFB, AGPAT3, ADRB3, TH, EIF4EBP1, LPL, CDH1, FOSL2, SLC20A1, NCF1, COL4A1, IL17A, GATA3, ACTR6, IKBKB, CYCS, TGFBR1, DDX5, UBE2B,
PRKD3, F3, AGTR1, PER2, GRN, HCK, PPAT, COG3, MAP2K6, IGFBP1, SLC22A3, PDK1, PRIM2, GCLC, HMGCS1, SERPINE1, GSTP1, PRL, COL7A1, GZMA, COL8A1, ACO2, CAV1, ABCC8, VPS4A,
PRDM16, MARCHF6, CD44, PRKAR2B, PER3, ACAA1, HSD17B12, ACE, FABP4, TIMP2, CDK2, MMP3, GCK, FBXL3, PHF10, PLA1A, USP48, IL12B, ABCB11
